Ganglioside GM2 (d18:0/16:0)
Homo sapiens, Harmonizome dataset HMDB Metabolites of Enzymes

Link: http://www.hmdb.ca/metabolites/HMDB11896
Set type: metabolite
Association: protein-metabolite associations by manual literature curation
Measurement: association by literature curation

Genes (44):
B3GALT4 B3GALT5 B3GNT5 B4GALNT1 CD1A CD1B CD1C CD1D CD1E CPTP GBA2 GBGT1 GLTP GLTPD2 GM2A GPAA1 LBP NEU3 NPC2 PIGA PIGB PIGC PIGF PIGG PIGH
PIGK PIGL PIGM PIGN PIGO PIGP PIGQ PIGS PIGT PIGU PIGV PIGW PIGX PIGY PIGZ PLEKHA8 PLEKHA8P1 ST3GAL5 ST8SIA1
